# MSpppapp

Organism: Caenorhabditis elegans
Source: Alliance of Genome Resources curated wild-type expression

Embryonic cell of pedigree MSpppapp.

Genes expressed here (3):
- egl-18 (Putative transcription factor egl-18): (Nematoda Life Stage, in situ reporter) PMID:11532911
- elt-6 (Transcription factor elt-6): (Nematoda Life Stage, in situ reporter) PMID:11532911
- hlh-1 (Myoblast determination protein 1 homolog): (Nematoda Life Stage, immunohistochemistry) PMID:2175254

Identifier: WBbt:0006667
Parent terms: is a body wall muscle cell from MS lineage; is a embryonic cell; is a VMR
